hsa-miR-4730
Homo sapiens, Harmonizome dataset TargetScan Predicted Conserved microRNA Targets

Link: http://www.targetscan.org/cgi-bin/targetscan/vert_70/targetscan.cgi?mirg=hsa-miR-4730
Set type: microRNA
Association: target gene-microRNA associations predicted using conserved miRNA seed sequences
Measurement: association by computational motif search

Genes (9):
YTHDC1, JPH4, C1QL3, SRGAP2, FAM219A, ST3GAL2, SZRD1, SEC14L2, MARK2
